GO term: negative regulation of neuron remodeling
Species: Homo sapiens
Database: Gene Ontology annotations
Description: Any process that stops, prevents or reduces the frequency, rate or extent of neuron remodeling.
Identifier: GO:1904800
Synonyms: down regulation of neuron remodeling; down regulation of neuronal remodeling; down-regulation of neuron remodeling; down-regulation of neuronal remodeling; downregulation of neuron remodeling; downregulation of neuronal remodeling
Parent terms: is a negative regulation of neuron maturation; is a regulation of neuron remodeling
Regulates: negatively regulates neuron remodeling
Aspect: biological process
Evidence codes: IEA electronic annotation

Genes annotated directly (1):
- BCL11A (BCL11 transcription factor A): involved in, IEA
